Organism: Rattus norvegicus
Source: Gene Ontology annotations
Aspect: biological process
Evidence codes: IBA biological aspect of ancestor; IDA direct assay; IEA electronic annotation; ISO sequence orthology

Genes annotated directly (5):
- Cmpk2 (cytidine/uridine monophosphate kinase 2): involved in, IBA
- Dtymk (deoxythymidylate kinase): involved in, IDA PMID:220041
- Nme3 (NME/NM23 nucleoside diphosphate kinase 3): involved in, IEA; ISO
- Tbpl1 (TATA-box binding protein like 1): acts upstream of or within, ISO
- Tyms (thymidylate synthetase): involved in, IEA

GO term: dTTP biosynthetic process
The chemical reactions and pathways resulting in the formation of dTTP, deoxyribosylthymine triphosphate.
Identifier: GO:0006235
Synonyms: dTTP anabolism; dTTP biosynthesis; dTTP formation; dTTP synthesis
Parent terms: is a deoxyribonucleoside triphosphate biosynthetic process; is a pyrimidine deoxyribonucleoside triphosphate biosynthetic process; is a pyrimidine deoxyribonucleotide biosynthetic process; is a dTTP metabolic process
